Pathway: Nucleotide Sugars Metabolism
Species: Mus musculus
Database: SMPDB, Enrichment Map gene sets
Identifier: SMP0087384
Note: members projected from human orthologs

Genes (8):
Pgm1, Uxs1, Galt, Ugp2, Gale, Ugdh, Hk1, Galk2
